Curated Gene Ontology annotations of one organism
Evidence codes: EXP inferred from experiment

beta-galactosidase activity (molecular function, GO:0004565)
- bgaA (Beta-galactosidase BgaA): enables, EXP PMID:10831422

Organism: Planococcus sp. 'SOS Orange'
